# heme binding

Organism: Schizosaccharomyces pombe
Source: Gene Ontology annotations
Aspect: molecular function
Evidence codes: EXP inferred from experiment; IBA biological aspect of ancestor; IDA direct assay; IEA electronic annotation; IMP mutant phenotype; ISS sequence or structural similarity; TAS traceable author statement

Binding to a heme, a compound composed of iron complexed in a porphyrin (tetrapyrrole) ring.

Genes annotated directly (14):
- SPOM_SPCC330.03C (cytochrome b5 reductase): enables, IBA
- abc3 (multi drug resistance-associated protein abc3): enables, IDA PMID:28193844
- ctt1 (catalase A): enables, IEA; IBA
- aim18 (chalcone related protein): enables, TAS PMID:36739946
- oca8 (cytochrome b5): enables, IEA; IBA
- erg5 (C-22 sterol desaturase Erg5): enables, TAS PMID:17276356; IEA
- dap1 (cytochrome P450 regulator Dap1): enables, IMP (has input erg5) PMID:17276356; IEA
- erg11 (sterol 14-demethylase): enables, TAS PMID:17276356; IEA
- shu1 (protein Shu1): enables, IDA PMID:28193844; IDA PMID:29549126
- tim18 (TIM22 inner membrane protein import complex and succinate dehydrogenase (SDH) anchor subunit Tim18): enables, ISS; IBA
- SPOM_SPAC1F12.10C (NADPH-hemoprotein reductase): enables, IEA; IBA
- str3 (siderophore-Fe(3+) transporter Str3): enables, IDA PMID:29549126
- cob1 (cytochrome b, Cob1 (predicted)): enables, TAS PMID:1309808
- cyb502 (cytochrome b5): enables, IBA

Genes annotated directly: enables, IEA (5):
- cox1 (cytochrome oxidase subunit 1)
- cyc1 (cytochrome c)
- cyt1 (cytochrome c1 Cyt1)
- sir1 (sulfite reductase beta subunit Sir1)
- yhb1 (nitric oxide dioxygenase)

Shown not to apply (1):
- mak2 (phosphorelay sensor kinase Mak2): enables, EXP PMID:20919928

Identifier: GO:0020037
Synonyms: haem binding
Parent terms: is a tetrapyrrole binding
